microRNA set: Carkd
Species: Mus musculus
Database: miEAA, NPInter mature

microRNAs (3):
- mmu-miR-668-3p
- mmu-miR-369-3p
- mmu-miR-452-3p
